Set: PMC5332883 F1
Species: Homo sapiens
Database: Enrichr library PFOCR Pathways 2023
Study: PMC5332883
Set type: genes read from a pathway figure of a published paper
Resource: https://pfocr.wikipathways.org/

Genes (11):
STAT3, EGFR, TP53, STAT1, PDK1, MAPK1, PTEN, JAK1, PRKCA, JAK2, PDK2
